Disease: dihydropyrimidinase deficiency
Species: Xenopus tropicalis
Database: Alliance of Genome Resources disease annotations
Description: A pyrimidine metabolic disorder characterized by a defect in the degradation of uracil and thymine resulting in elevated levels of 5,6-dihydrouracil and 5,6-dihydrothymine in urine that has material basis in homozygous or compound heterozygous mutation in the DPYS gene on chromosome 8q22.3.
Identifier: DOID:0111629
Synonyms: DIHYDROPYRIMIDINURIA; DPH deficiency; DPYSD; DPYS deficiency; DPYS-RELATED CONDITION; DPYS-RELATED DISORDERS
Parent terms: is a autosomal recessive disease; is a pyrimidine metabolic disorder
Evidence codes: IEA electronic annotation

Associated genes (1):
- dpys (dihydropyrimidinase): implicated via orthology, IEA based on DPYS (Hsa)
